# isoprenoid biosynthetic process

Organism: Arabidopsis thaliana
Source: Gene Ontology annotations
Aspect: biological process
Evidence codes: IBA biological aspect of ancestor; IEA electronic annotation; IMP mutant phenotype; ISS sequence or structural similarity; TAS traceable author statement

The chemical reactions and pathways resulting in the formation of an isoprenoid compound, isoprene (2-methylbuta-1,3-diene) or compounds containing or derived from linked isoprene (3-methyl-2-butenylene) residues.

Genes annotated directly (14):
- GGPS2 (geranylgeranyl pyrophosphate synthase 2): acts upstream of or within, TAS PMID:9150607 | involved in, IEA
- GGPS6 (geranylgeranyl pyrophosphate synthase 6): acts upstream of or within, TAS PMID:9349257 | involved in, IEA
- GGPS3 (geranylgeranyl pyrophosphate synthase 3): acts upstream of or within, TAS PMID:10759500 | involved in, IEA
- GGPS4 (geranylgeranyl pyrophosphate synthase 4): acts upstream of or within, TAS PMID:10759500 | involved in, IEA
- IPP1 (isopentenyl diphosphate isomerase 1): acts upstream of or within, TAS PMID:9484444 | involved in, IEA
- GPS1 (geranyl diphosphate synthase 1): involved in, IEA; IBA
- SPS1 (solanesyl diphosphate synthase 1): involved in, IEA; IBA
- IPP2 (isopentenyl pyrophosphate:dimethylallyl pyrophosphate isomerase 2): acts upstream of or within, TAS PMID:9484444 | involved in, IEA
- DXR (1-deoxy-D-xylulose 5-phosphate reductoisomerase): acts upstream of or within, TAS PMID:10428488 | involved in, IEA
- SPS2 (solanesyl diphosphate synthase 2): involved in, IEA; IBA
- GGPS1 (geranylgeranyl pyrophosphate synthase 1): acts upstream of or within, TAS PMID:10759500 | involved in, IEA
- CER9 (RING/U-box superfamily protein): acts upstream of or within, IMP PMID:23404890
- HMG1 (hydroxy methylglutaryl CoA reductase 1): acts upstream of or within, TAS PMID:2491679; ISS PMID:8302869 | involved in, IEA; IBA
- HMG2 (3-hydroxy-3-methylglutaryl-CoA reductase 2): acts upstream of or within, TAS PMID:7780305 | involved in, IEA; IBA

Genes annotated directly: involved in, IEA (16):
AT2G18620, AT3G14510, AT3G14530, AT3G20160, AT3G29430, AT3G32040, AT3G54250, FPS1, FPS2, GGR, HDS, HMGS, ISPD, MK, MVD1, PPT1

Further genes annotated to more specific terms (133):
Z-ISO, GA20OX2, CAMS1, AT3G29190, GA20OX4, GA1, AT1G70080, cPT6, AT3G24200, AT3G03990, CYP82G1, GA20OX5, AT3G14490, GA3OX4, AT2G23230, GA2OX7, ATGA2OX1, PDS3, AT5G51310, BARS1, GA3, TPS-CIN, NCED2, AT4G20210, CTR1,
cPT9, AT3G29110, AT1G64680, BETA-OHASE 1, D27, TPS03, AT5G44630, XK-2, AT2G36690, AT3G14540, AT3G14520, LBO1, AT1G48820, GA2OX8, TED4, ISPF, CCD7, TPS12, LYC, AT2G23400, LUT1, LAS1, AAO3, THAS1, CYP711A1,
GA3OX3, NCED3, LUP1, MRN1, CYP705A1, GA20OX3, AT1G48800, DXPS1, GA3OX1, NCED5, DXPS3, AT1G31910, DPMS1, AT5G58784, TPS04, PEN3, LUP2, cPT4, GA20OX1, KAO2, ABA1, PDS1, DPMS2, TPS10, ABA2,
Tudor2, GA2OX2, ABA4, PSY, AT4G20200, NCED9, ACLA-1, GA3OX2, PEN1, GA2OX4, NCED6, CYP97A3, MYB62, ABA3, ZDS, AT1G78500, TS1, IM, AT3G29410, ATGA2OX3, CCD8, AT5G48110, PIL5, cPT1, RIF10,
TPS13, BETA-OHASE 2, CPT, AT3G29255, CDPMEK, HDR, HST, CYP97B3, DPMS3, AT1G28100, LOI1, AT1G26640, AT1G33750, CAS1, GA2OX6, AT1G31950, CRTISO, AT1G66020, GA2, AT3G32030, AT3G25810, cPT5, LUP5, AT1G78480, TPS21,
AT4G20230, cPT8, CLA1, LUT2, AT4G36470, TPS14, BAS, CYP88A3

Identifier: GO:0008299
Synonyms: isoprenoid anabolism; isoprenoid biosynthesis; isoprenoid formation; isoprenoid synthesis
Parent terms: is a isoprenoid metabolic process; is a lipid biosynthetic process
Child terms with annotated genes: isopentenyl diphosphate biosynthetic process (18); polyprenol biosynthetic process (9); terpenoid biosynthetic process (134); apocarotenoid biosynthetic process (10); terpene biosynthetic process (37)
